# physical disorder

Organism: Xenopus laevis
Source: Alliance of Genome Resources disease annotations
Further genes annotated only to more specific terms: 1525
Evidence codes: IEA electronic annotation

A disease that has material basis in a genetic abnormality, error with embryonic development, infection or compromised intrauterine environment.

Associated genes (4):
- bhlha9.L (basic helix-loop-helix family member a9 L homeolog): implicated via orthology, IEA based on BHLHA9 (Hsa)
- bhlha9.S (basic helix-loop-helix family member a9 S homeolog): implicated via orthology, IEA based on BHLHA9 (Hsa)
- fgfr1.L (fibroblast growth factor receptor 1 L homeolog): implicated via orthology, IEA based on FGFR1 (Hsa)
- fgfr1.S (fibroblast growth factor receptor 1 S homeolog): implicated via orthology, IEA based on FGFR1 (Hsa)

Identifier: DOID:0080015
Synonyms: congenital disorder
Parent terms: is a disease
Child terms with annotated genes: congenital hypothyroidism (32); congenital stationary night blindness (27); visceral heterotaxy (19); congenital adrenal insufficiency (1); congenital muscular dystrophy (42); orofacial cleft (98); congenital generalized lipodystrophy (11); severe congenital neutropenia (19); primary congenital glaucoma (4); congenital bile acid synthesis defect (8); congenital intrinsic factor deficiency (1); congenital adrenal hyperplasia (10); spondyloepiphyseal dysplasia with congenital joint dislocations (2); renal-hepatic-pancreatic dysplasia (2); agnathia-otocephaly complex (2); congenital stromal corneal dystrophy (2); lethal congenital contracture syndrome (19); congenital hereditary endothelial dystrophy of cornea (2); autosomal recessive congenital ichthyosis (22); congenital central hypoventilation syndrome (8); T-cell immunodeficiency, congenital alopecia, and nail dystrophy (2); congenital diarrhea (25); immune dysregulation, neurodevelopmental defects, and colitis (1); neural tube defect (49); Compton-North congenital myopathy (2); congenital myopathy 4A (2); congenital fibrosis of the extraocular muscles (8); bladder exstrophy-epispadias-cloacal exstrophy complex (2); multiple congenital anomalies-hypotonia-seizures syndrome (5); nonsyndromic congenital nail disorder (6); autosomal dominant congenital deafness with onychodystrophy (2); arthrogryposis multiplex congenita (78); lethal congenital glycogen storage disease of heart (2); congenital amegakaryocytic thrombocytopenia (2); developmental and epileptic encephalopathy 117 (2); congenital hypotrichosis with juvenile macular dystrophy (2); congenital mirror movement disorder (8); palmoplantar keratoderma and congenital alopecia 1 (2); congenital leptin deficiency (2); epidermolysis bullosa with congenital localized absence of skin and deformity of nails (2); large congenital melanocytic nevus (2); congenital contractural arachnodactyly (2); congenital lactase deficiency (1); cryptophthalmia (6); congenital bilateral absence of vas deferens (4); MLS syndrome (4); severe congenital encephalopathy due to MECP2 mutation (2); congenital megabladder (2); blepharophimosis (9); Klippel-Feil syndrome (4); imperforate anus (13); hypospadias (18); gastroschisis (2); polydactyly (45); congenital hypoplastic anemia (71); Silver-Russell syndrome (6); Leber congenital amaurosis (40); congenital heart disease (327); myotonia congenita (2); congenital afibrinogenemia (6)
